N,N-dimethylaniline monooxygenase activity
Dictyostelium discoideum, Gene Ontology annotations

Catalysis of the reaction: N,N-dimethylaniline + NADPH + H+ + O2 = N,N-dimethylaniline N-oxide + NADP+ + H2O.

Identifier: GO:0004499
Synonyms: dimethylaniline monooxygenase (N-oxide-forming) activity; methylphenyltetrahydropyridine N-monooxygenase activity
Parent terms: is a oxidoreductase activity, acting on paired donors, with incorporation or reduction of molecular oxygen, NAD(P)H as one donor, and incorporation of one atom of oxygen
Aspect: molecular function
Evidence codes: IEA electronic annotation

Genes annotated directly: enables, IEA (7):
- DDB_G0289605 (hypothetical protein)
- DDB_G0289931 (hypothetical protein)
- DDB_G0289927 (hypothetical protein)
- DDB_G0289929 (hypothetical protein)
- DDB_G0271660 (hypothetical protein)
- DDB_G0289779 (hypothetical protein)
- DDB_G0289925 (N,N-dimethylaniline,NADPH:oxygen oxidoreductase, N-oxide-forming)
